# Vaccinia virus hypothetical protein (gene: H7R)

Organism: Homo sapiens
Source: Enrichr library Virus-Host PPI P-HIPSTer 2020
Set type: human proteins that interact, or are predicted to interact, with a virus or viral protein
Resource: http://phipster.org/

Genes (15):
ATM GRB2 RB1 RBL1 RBL2 SFN SRC STAT1 STAT3 YWHAB YWHAE YWHAG YWHAH YWHAQ YWHAZ
